# zygotic genome activation

Organism: Danio rerio
Source: ZFIN single-gene phenotypes, by affected structure or process
Aspect: biological process

A process that contributes to the onset of de novo transcription from the zygotic genome as part of the maternal-to-zygote transition in gene expression. The zygote overcomes the silencing that has been established. The cause of this silencing could be due to several factors: chromatin modifications leading to repression, or lack of adequate transcription machinery.

Genes whose perturbation gives this phenotype (2):
- pou5f3 (POU domain, class 5, transcription factor 3): (decreased process quality) pou5f3<m793/m793> ZDB-PUB-220212-2
- sox19b (SRY-box transcription factor 19b): (decreased process quality) sox19b<m1434/m1434> ZDB-PUB-220212-2

Identifier: GO:0141064
Parent terms: is a positive regulation of gene expression; part of maternal-to-zygotic transition of gene expression
